# ATPase activity, coupled (GO:0042623)

Organism: Danio rerio
Source: FishEnrichr library GO Molecular Function 2018
Set type: genes annotated to a Gene Ontology molecular function

Genes (58):
- clpxa (caseinolytic mitochondrial matrix peptidase chaperone subunit Xa)
- clpxb (caseinolytic mitochondrial matrix peptidase chaperone subunit Xb)
- ddx11 (DEAD/H-box helicase 11)
- dmc1 (DNA meiotic recombinase 1)
- ercc3 (ERCC excision repair 3, TFIIH core complex helicase subunit)
- fign (fidgetin)
- fignl1 (fidgetin like 1)
- gtf2h1 (general transcription factor IIH subunit 1)
- gtf2h3 (general transcription factor IIH subunit 3)
- hsc70 (heat shock cognate 70)
- hsp70
- hsp70l (heat shock cognate 70-kd protein, like)
- hspa13 (heat shock protein family A (Hsp70) member 13)
- hspa14 (heat shock protein family A (Hsp70) member 14)
- hspa5 (heat shock protein family A (Hsp70) member 5)
- hspa8 (heat shock protein 8)
- hspa9 (heat shock protein family A (Hsp70) member 9)
- katna1 (katanin catalytic subunit A1)
- katnal1 (katanin p60 subunit A like 1)
- katnal2 (katanin p60 subunit A like 2)
- katnb1 (katanin regulatory subunit B1)
- lonp1 (lon peptidase 1, mitochondrial)
- msh2 (mutS homolog 2 (E. coli))
- msh3 (mutS homolog 3 (E. coli))
- msh4 (mutS homolog 4)
- msh5 (mutS homolog 5)
- msh6 (mutS homolog 6 (E. coli))
- psmc1a (proteasome 26S subunit, ATPase 1a)
- psmc1b (proteasome 26S subunit, ATPase 1b)
- psmc2 (proteasome 26S subunit, ATPase 2)
- psmc3 (proteasome 26S subunit, ATPase 3)
- psmc4 (proteasome 26S subunit, ATPase 4)
- psmc5 (proteasome 26S subunit, ATPase 5)
- psmc6 (proteasome 26S subunit, ATPase 6)
- rad51 (RAD51 recombinase)
- rad54l (RAD54 like)
- rbbp4 (retinoblastoma binding protein 4)
- sec63 (SEC63 homolog, protein translocation regulator)
- si:ch211-199o1
- si:dkey-157g16
- si:dkey-4p15
- smarcal1 (SWI/SNF related, matrix associated, actin dependent regulator of chromatin, subfamily a-like 1)
- snrnp200 (small nuclear ribonucleoprotein 200 (U5))
- spast (spastin)
- tnnt1 (troponin T type 1 (skeletal, slow))
- tnnt2a (troponin T type 2a (cardiac))
- tnnt2b (troponin T type 2b (cardiac))
- tnnt2c (troponin T2c, cardiac)
- tnnt2d (troponin T2d, cardiac)
- tnnt2e (troponin T2e, cardiac)
- tnnt3a (troponin T type 3a (skeletal, fast))
- tnnt3b (troponin T type 3b (skeletal, fast))
- top2a (DNA topoisomerase II alpha)
- top2b (DNA topoisomerase II beta)
- vps4a (vacuolar protein sorting 4 homolog A)
- vps4b (vacuolar protein sorting 4 homolog B)
- yme1l1a (YME1-like 1a)
- yme1l1b (YME1-like 1b)
